Gene list: TG(20:2n6/20:3(5Z,8Z,11Z)/22:5(7Z,10Z,13Z,16Z,19Z))
Species: Homo sapiens
Database: Harmonizome dataset HMDB Metabolites of Enzymes
Link: http://www.hmdb.ca/metabolites/HMDB53430
Set type: metabolite
Association: protein-metabolite associations by manual literature curation
Measurement: association by literature curation

Genes (34):
APOA1, APOA4, APOA5, APOB, APOC3, APOE, CD36, CEL, CES1, CETP, CPT1A, CPT1B, CPT2, DGAT1, DGAT2, LIPA, LIPC, LIPE, LIPF, LIPG, LPL, MGLL, MOGAT1, MOGAT2, MOGAT3,
MTTP, P4HB, PLB1, PNLIP, PNLIPRP1, PNLIPRP2, PNPLA3, PNPLA4, SLC27A1
